signal recognition particle binding
Mus musculus, Gene Ontology annotations

Binding to a signal recognition particle.

Identifier: GO:0005047
Parent terms: is a ribonucleoprotein complex binding
Aspect: molecular function
Evidence codes: IBA biological aspect of ancestor; IEA electronic annotation; ISO sequence orthology; ISS sequence or structural similarity; NAS non-traceable author statement

Genes annotated directly (6):
- Srp72 (signal recognition particle 72): enables, IEA; ISO
- Srpra (signal recognition particle receptor alpha): enables, IEA; IBA
- Derl3 (Der1-like domain family, member 3): enables, ISS; IBA; IEA; ISO
- Srp68 (signal recognition particle 68): enables, IEA; IBA; ISO
- Derl2 (Der1-like domain family, member 2): enables, ISS; IBA; IEA; ISO
- Derl1 (Der1-like domain family, member 1): enables, ISS; IBA; IEA; ISO

Complexes and other annotated entities (1):
- Signal recognition particle receptor complex: enables, NAS PMID:16439358
